Set: mantle zone of r2BM
Species: Mus musculus
Database: Enrichr library Allen Brain Atlas
Set type: genes expressed above or below the brain average in a brain structure
Resource: http://www.brain-map.org/

Up-regulated or higher (301):
A1bg, Abcc2, Dcc, Acrbp, Adamts2, ADH1C, Adipor2, Adss1, Agmat, Agpat3, Agr3, Akap8, Aldh16a1, Aldh1a1, Aldoc, Allc, Alms1, Ambn, Ampd3, Amtn, Ankrd24, Ankrd55, Anln, Antkmt, Anxa4,
Ap3s2, Apba1, Atp5pf, B3gat3, Bckdhb, Blmh, C12ORF65, C1qb, C2ORF40, C2ORF72, Ca13, Capza1, Carmil2, Ca3, Cct8, Cd83, Cdca7, Cdh23, Chaf1b, Chrna5, Cish, Clca2, Clcn5, Cldn1, Clec4d,
Clic6, Cnr2, Cog5, Comtd1, Copa, Coq7, Corin, Crat, Crebzf, Csgalnact2, Cstb, Cxcl12, Cyp2s1, Dbx1, Ddc, Ddt, Ddx47, Dennd5a, Deptor, Dnajc1, Dnlz, Dtd1, Eef1d, Efs, Eif2b3,
Elf4, Elmo1, Emd, Emx2, Epcam, Erc1, Ermp1, Esyt1, Fam124b, Fam163a, Fam78b, Fam8a1, Fan1, Fbp2, Fcf1, Fgd5, Fgf15, Fgfr1, Fgfr4, Fndc8, Fstl1, Gabra6, Galntl5, Gfral, Gjb1,
Gjd3, Glrb, Gls, Gmps, Gnat2, Gp1bb, Gphn, Gpr37, Gucy2f, Hapln2, Hcrtr1, Hdac6, Hlx, Ift70b, Il1rapl2, Insl6, Iqcj, Irx2, Itgb5, Kcnj16, Kctd9, Kdm2b, Kif26a, Krt16, Krt18,
Krt84, Krtcap2, Lctl, LOC730159, Lrrc27, Lrrc49, M6pr, Mab21l1, Maob, Mapk13, Mapk15, Mccc1, Minpp1, Mkks, Mns1, Mrap2, Mrpl35, Pip, Msto1, Msx1, Myom1, Myom3, Nanog, NAT6, Ndufb5,
Nmb, Nme5, Nol7, Nr1h4, Nrip2, Nsfl1c, Nsun4, Nsun6, Ntrk1, Nup210, Nupr1, Nyx, Odf4, Optn, OR13C8, Or1l8, OR2T8, Or4q3, Or56a3, Orai1, Osbpl5, Otor, Otp, Pam16, Pcbp3,
Pcdhac1, Pcdhb16, Pcmtd1, Pcsk4, Pdcd6, Pdcl2, Pdgfrl, Pdlim2, Pepd, Pex14, Pfkfb2, Pgghg, Pgm3, Phkb, Pik3r4, Pirb, Pknox1, Plb1, Plekhg3, Pnpo, Pou2af3, Ppcs, Ppil3, Ppm1a, Ppp1r3d,
Prkra, Prmt3, Prpf40b, Prr11, Prss56, Ptger1, Ptpn7, Rab11a, Rab30, Rad51ap1, Raf1, Rassf1, Rassf8, Rgs5, Rassf4, Rln3, Rmi1, Rnd2, Rnf152, Rnf222, Ropn1l, Rpgrip1l, Rragb, Runx1, Sack1d,
Cd36, Scarb1, Sec24a, Sema3b, Sema3e, Serpina11, Serpinf1, Spp1, Sh2d7, Sipa1l2, Slbp, Slc10a4, Slc12a3, Slc16a9, Slc17a8, Slc18a2, Slc22a3, Slc25a13, Slc31a1, Slc36a4, Slc38a4, Slc39a14, Slc5a1, Slc6a4, Slc7a13, Smad5,
Snrpd2, Snx6, Sox5, Spag4, Spast, Sptlc3, St3gal3, St6galnac2, Stard10, Steap2, Stk3, Stk39, Syt9, TAS2R7, Tbx21, Tbxas1, Tcn2, Tespa1, Tff3, Tfpi, Thumpd2, Tll1, Tmco1, Tmlhe, Tnfsf13,
Tonsl, Tph2, Tpo, Traf5, Trappc5, Trim59, Tshz2, Tssk4, Tubgcp3, Twist2, Ufc1, Upf2, Usp39, Vcam1, Vsnl1, Vsx2, Wwp2, Xcl1, Yars1, Zbtb2, Zfp202, Zfp521, ZNF384, ZNF454, Zscan10

Down-regulated or lower (300):
Acap3, Actl7a, Acvr2b, Adam12, Adamts13, Ager, Amhr2, Ankrd45, Ano7, Ap4s1, Apbb1ip, Apoa1, Arb2a, Por, Arhgap45, Arl13b, Asrgl1, Axin2, Babam2, Bcl2l11, Bsnd, C11ORF68, C2cd2l, C2ORF49, C4ORF47,
C5ORF49, C9ORF142, C9ORF78, Cabp5, Calb1, Calhm6, Cpb1, Cbfa2t3, Ccdc12, Ccdc122, Ccdc154, Ccdc57, Ccnc, Ccr5, Cdk5, Cdk5r1, Cep57, Chrng, Cnksr1, Col7a1, Coq10b, Crtc1, Csad, Cse1l, Cwc25,
Cwc27, Dbf4, Dbx2, Dcaf1, Ddx54, Dgkh, Dgki, Dhrs7b, Dhx32, Dnajc28, Dnase2b, Doc2b, Dot1l, Drc5, Dscc1, Dytn, Ecd, Enam, Epc2, Erp27, Esrp1, Ets2, Exoc3l2, Faim, Fam72a,
Fam81a, Fam98a, Fbxo6, Fcgbp, Fezf2, Fgf9, Figla, Fndc7, Foxd1, Foxl1, Fstl4, Fzd1, Gabra5, Galnt13, Gemin8, Gfer, Gins2, Gmeb2, Gng10, Gnrh1, Gpbp1, Gpr135, Gpr137c, Gpr156, Gramd4,
H2az2, Hdac9, Hebp1, Hhipl1, Hk2, Hoxb4, Hoxb9, Hpd, Hrh3, Icam5, Ier5l, Il17rd, Il18r1, Il1rl1, Il4ra, Inpp4b, Insm1, Kcng1, Kcnip2, Kcnk18, Kcnk5, Kcnmb4, Kctd13, Kif2b, Kirrel3,
Klhl10, Klk12, Lamb3, Lgals4, Lhx2, Limd2, Lingo3, Lipk, Lmnb2, Lpar4, Lrig3, Lrp4, Lrrc19, Lrrc2, Lrrc23, Lsm1, Lta, Ltbr, Ltv1, Lypd6, Man2a2, Map3k15, Map3k5, Maz, Mcoln2,
Mcub, Med25, Mef2a, Mertk, Mfap3, Mical2, Mmd, Mrpl38, Mstn, Mtnr1b, Mtx1, Mybpc1, Mybpc3, Nat14, Necab1, Nek11, Nlk, Nlrp4e, Notch1, Npm2, Npy1r, Nr4a3, Nsmce4a, Nucb2, Or51f2,
Or6f1, Orai3, Osbpl11, Oxnad1, Pcdh20, Pcdh8, Pcdhga9, Pcdhgb4, Pcgf5, Pde8b, Phf21a, Phrf1, Piga, Pole, Pou4f2, Ppdpf, Ppil4, Ppp1r3g, Prelid2, Prkcg, Prm3, Prr15l, Prss46, Psmd9, Ptprt,
Pxdn, Ramp3, Rasa3, Rasal3, Rasl10a, Rbm22, Rccd1, Rev1, Ro60, Robo2, Rpia, Rrp9, Rtl3, Runx1t1, Sack1a, Scamp2, Scube2, Sdhaf2, Septin8, Serp2, Serpinb9, Serpinc1, Sesn2, Sf3b1, Sh3tc2,
Shld2, Slc12a9, Slc16a7, Slc1a4, Slc25a14, Slc28a1, Slc41a1, Rft1, Slco2b1, Slco4c1, Smo, Sorcs2, Sost, Spata2l, Spink5, Spmip8, Sprn, Sra1, Srsf7, Stac, Sult1b1, Syt10, Tac1, Taf1c, Taf8,
TAS2R10, Tbc1d22b, Tbccd1, Tdrd6, Tet3, Tfap2b, Tia1, Tmem132d, Tmem150a, Tmem202, Tmem215, Tmem42, Tmem63c, Tmie, Tnfaip8l2, Tnfrsf1a, Tnxb, Trim45, Trp53inp1, Ttc13, Ttc28, Ttpal, Ubtd1, Uggt2, Uhrf2,
Unc45b, Usp15, Usp30, Utp4, Vegfc, Vsig4, Wnt10a, Wwc2, Xkr4, Xpa, Xylb, Zc3h3, Zdhhc2, Zfand1, Zfp287, Zfp335, Zfp451, Zfp507, Zfp775, Zgpat, Zmynd10, ZNF613, ZNF646, ZNF7, Zpbp
